# NKX2-5 (NK2 homeobox 5)

Organism: Homo sapiens
Source: TFLink, small-scale evidence

Targets (9):
- MEF2C (myocyte enhancer factor 2C): chromatin immunoprecipitation assay, inferred by curator [GTRD, TRRUST]; PMID 29087512, 21261500, 27924024
- DACT1 (dishevelled binding antagonist of beta catenin 1): chromatin immunoprecipitation assay, inferred by curator [GTRD, TRRUST]; PMID 27924024, 29087512, 19479054
- TBX5 (T-box transcription factor 5): inferred by curator [TRRUST]; PMID 15095414, 29087512
- CTNNB1 (catenin beta 1): inferred by curator [TRRUST]; PMID 29087512, 19479054
- NPPB (natriuretic peptide B): inferred by curator [TRRUST]; PMID 15837525, 29087512
- LYL1 (LYL1 basic helix-loop-helix family member): inferred by curator [TRRUST]; PMID 19608273, 29087512
- DACT2 (dishevelled binding antagonist of beta catenin 2): inferred by curator [TRRUST]; PMID 29087512, 19479054
- GATA4 (GATA binding protein 4): inferred by curator [TRRUST]; PMID 29087512, 19479054
- DACT3 (dishevelled binding antagonist of beta catenin 3): inferred by curator [TRRUST]; PMID 29087512, 19479054
